Emotional Stress
Homo sapiens, Harmonizome dataset DisGeNET Gene-Phenotype Associations

Link: https://www.disgenet.org/browser/0/1/0/C0086209
Set type: phenotype
Association: gene-phenotype associations curated from genetic association studies
Measurement: genetic association by data aggregation from genome-wide association and other genetic association studies

Genes (23):
ARC, BDNF, CRH, DRD2, FOXO1, HTR1A, HTR2C, IL6, KCNH2, KCNQ1, KRT7, LGALS3, LOC105371045, MSH2, NR3C1, NRG1, POMC, RCAN1, RYR2, SCLY, SLC6A4, TAL1, TPH2
